Organism: Homo sapiens
Source: ChEA3 tissue library, upper GI
Content: genes co-expressed with the factor in samples of this tissue

Co-expressed genes (300):
GHR, HAGH, OR4K11P, OPN5, CEACAMP3, TPTE2P3, RPS27P27, SLC35G6, NAA11, RP11-256K7.1, SLC38A5, RPL17P19, AP1B1P1, RP3-399J4.2, RP11-249L12.1, SHC1P2, RPL30P4, NPM1P36, UBA52P8, XK, RP11-959F10.5, AL132640.1, RP3-476K8.4, BHLHE22, DEFB124,
ZSCAN23, AC136612.1, GPX1, OR7E29P, HAUS3, RPL30P12, PHF24, RPL7P50, RPL23AP8, RP11-393I2.2, IGFN1, CH17-258A22.4, GALNT9, FDPSP8, BOLA2, RP1-223H12.5, PRL, UBTFL11, GRWD1, TRAF6, IL3, NHSL1, RP11-1016B18.1, NFE2, FAM217B,
FBXW7, PTMAP2, SNCA, STXBP6, HBD, RP11-151H2.3, OR7E46P, MIPEP, TPTE2P2, RBBP8, RP11-96L14.7, FBXL9P, RP11-352E6.2, RP11-545E8.1, HESX1, RP11-756P10.3, TAL1, TSNARE1, FAXDC2, TNNI3K, RPL11P5, AC073551.1, GJD4, RP11-119H12.1, CCDC8,
BRAFP1, EDEM2, RPL34P26, RLIG1, NTRK1, RPL7P47, BCORP1, ASMTL, RPSAP54, ADCY10P1, EEF1B2P7, ECSIT, SLC35F4, PPP1R42, ATPSCKMT, GID4, HOXA5, KRT26, STRADB, XKR7, RGS10, TLNRD1, FEZ2, BNIP3L, ZNF816-ZNF321P,
RPL21P1, HMGN5, MKS1, ALDH1L1, FAM9C, SUPT20HL1, RP1-49C23.1, SMIM19, ST8SIA1, NF1P5, RP11-484L7.2, NF1P3, TMEM69, RP11-154D3.1, RP11-1G11.2, PDZD11, PRKCE, RP11-1018J11.1, PRTFDC1, DCAF4L2, SHISA2, CIAO2AP1, AC002056.3, RP11-65E22.2, ANKS3,
ZEB1, HYAL2, USP9YP3, EEIG2, STRCP1, RP3-445O10.1, RPL6P7, ELOC, AC104651.2, RP11-452G18.1, RP11-400K9.1, FAM204A, ISCA1, RPL29P22, WDR45, HHIP, CHRAC1, GALNT18, VENTX, RP11-386I23.1, NAP1L3, TUBB8, BCL2L2-PABPN1, NAB2, SFSWAP,
CTC-360J11.4, MYO1H, AC090154.1, HSD17B11, CETN4P, KIF28P, DGUOK, RPL21P120, TOMM7, GPX1P1, ENTPD8, TICAM2, RP1-130L23.1, SP2, SEPTIN14, SPATS2, PRORY, FMN2, GPR141, LGALS12, CYB561D2, RPL34P6, KCNN3, RP11-731J8.1, STXBP3,
GYPC, CTD-3092A11.3, HMGB3P24, CENPO, AC006946.12, NEUROD2, CNOT10, RPS18P6, GALNT8, ZNF581, PSMB3, RP11-342L8.2, EXTL2, GON7, GPATCH1, DMAC1, CABCOCO1, PATZ1, AC010412.1, AC022405.1, POGLUT3, SPACA3, ZNF706, RPL23AP19, RP11-58A11.2,
OLA1P2, ZNF283, PRDM14, TAF10, ZNF321P, AS3MT, GTF2H2, RAB9B, IGDCC4, RP11-151F5.2, MTRF1, AC144530.1, NABP2, SMIM1, MTX3, CASTOR3P, ASRGL1, RPL29P11, ZNF251, ZNF665, RPS4XP2, NANOS3, C9orf152, RP11-290L7.5, ZNF865,
SRPK2, ZFYVE28, GPC2, TIMM9, SNTB1, TBC1D8, TCF23, SNX32, PCDHGA5, MIMS2, HRC, CRYZ, TRIM60P16, RPL23AP48, RAB23, OXA1L, LMLN, EEF1AKMT1, ABHD17A, AKR1D1, RP11-758I14.3, LYRM4, HOXD10, RP11-613M10.8, GIMAP2,
RBM27, DNAAF11, RP4-604A21.1, CTD-2542C24.2, MRPS27, TBC1D3I, GUK1, RP11-55K22.2, CDH18, HMOX2, PCMTD2, PAX5, RPL31P63, LRRC32, PIN1, ODAPH, B4GALNT4, CMTM3, MOGAT1, RWDD4P2, IRAK4, SRRD, PDSS1, PLGLB1, BPGM,
FAM209B, SOCS1, EPC1, CT62, NPM1, CIBAR1P2, RP11-159J3.1, TEX15, AC093107.7, AC073055.2, RGL1, GYPB, RPL23AP77, FKTN, ANKRD20A19P, OR8B7P, RCVRN, RPL17P41, RPL34, RBM39, AC108059.1, KCNK15, RP11-667F9.1, UCP3, AMY2A

Transcription factor: ZNF577 (zinc finger protein 577)
